GO term: regulation of chloride transport
Species: Canis lupus familiaris
Database: Gene Ontology annotations
Description: Any process that modulates the frequency, rate or extent of chloride transport.
Identifier: GO:2001225
Parent terms: is a regulation of monoatomic anion transport
Regulates: regulates chloride transport
Child terms with annotated genes: negative regulation of chloride transport (1)
Aspect: biological process
Evidence codes: IEA electronic annotation

Genes annotated directly (2):
- ABCB1 (ATP binding cassette subfamily B member 1): involved in, IEA
- ATP8B1 (ATPase phospholipid transporting 8B1): involved in, IEA

Further genes annotated to more specific terms (1):
GABRE
